# positive regulation of smooth muscle cell proliferation (GO:0048661)

Organism: Homo sapiens
Source: miEAA, GO Annotations indirect mature

microRNAs (652):
hsa-miR-19a-5p, hsa-miR-365a-3p, hsa-miR-4492, hsa-miR-4471, hsa-miR-208a-5p, hsa-miR-372-3p, hsa-miR-3689b-3p, hsa-miR-4637, hsa-miR-4672, hsa-miR-571, hsa-miR-20b-5p, hsa-miR-5692a, hsa-miR-298, hsa-miR-4727-5p, hsa-miR-4495, hsa-miR-6750-5p, hsa-miR-190a-3p, hsa-miR-525-5p, hsa-miR-4757-3p, hsa-miR-186-3p, hsa-miR-3663-3p, hsa-miR-6777-5p, hsa-miR-15b-5p, hsa-miR-4742-3p, hsa-miR-8059,
hsa-miR-216a-3p, hsa-miR-4638-3p, hsa-miR-6824-3p, hsa-miR-4768-5p, hsa-miR-6503-3p, hsa-miR-1537-3p, hsa-miR-3126-5p, hsa-miR-6833-3p, hsa-miR-2681-3p, hsa-miR-422a, hsa-miR-106b-5p, hsa-miR-302d-3p, hsa-miR-505-3p, hsa-miR-1181, hsa-miR-663a, hsa-miR-6844, hsa-miR-30c-1-3p, hsa-miR-33a-5p, hsa-miR-675-5p, hsa-miR-4276, hsa-miR-4284, hsa-miR-6509-5p, hsa-miR-6507-3p, hsa-miR-4789-5p, hsa-miR-510-3p,
hsa-miR-7-1-3p, hsa-miR-6738-3p, hsa-miR-5582-3p, hsa-miR-150-5p, hsa-miR-3689a-3p, hsa-miR-34a-5p, hsa-miR-133a-3p, hsa-miR-1292-3p, hsa-miR-548ae-3p, hsa-miR-4639-5p, hsa-miR-3122, hsa-miR-656-3p, hsa-miR-6079, hsa-miR-548t-5p, hsa-miR-3529-5p, hsa-miR-5197-5p, hsa-miR-7156-3p, hsa-miR-206, hsa-miR-520g-3p, hsa-miR-30c-2-3p, hsa-miR-4786-5p, hsa-miR-148a-3p, hsa-miR-4430, hsa-let-7g-5p, hsa-miR-570-3p,
hsa-miR-6754-5p, hsa-miR-4433b-3p, hsa-miR-106a-5p, hsa-miR-512-3p, hsa-let-7c-5p, hsa-miR-4446-3p, hsa-miR-3179, hsa-miR-6800-5p, hsa-miR-507, hsa-miR-519d-3p, hsa-miR-887-5p, hsa-miR-3143, hsa-miR-6887-3p, hsa-miR-2052, hsa-miR-605-5p, hsa-miR-19b-2-5p, hsa-miR-574-5p, hsa-miR-603, hsa-miR-5195-5p, hsa-miR-557, hsa-miR-936, hsa-miR-346, hsa-miR-484, hsa-miR-7106-5p, hsa-miR-3149,
hsa-miR-455-3p, hsa-miR-511-3p, hsa-miR-19b-3p, hsa-miR-4464, hsa-miR-671-5p, hsa-miR-4529-5p, hsa-miR-30d-3p, hsa-miR-6895-5p, hsa-miR-378d, hsa-miR-27a-5p, hsa-miR-378i, hsa-miR-433-3p, hsa-miR-302c-5p, hsa-miR-496, hsa-miR-4689, hsa-miR-526b-3p, hsa-miR-4770, hsa-miR-7853-5p, hsa-miR-27b-5p, hsa-miR-187-3p, hsa-miR-4330, hsa-miR-374b-3p, hsa-miR-4270, hsa-miR-197-3p, hsa-miR-6749-3p,
hsa-miR-6807-5p, hsa-miR-199a-3p, hsa-miR-450a-5p, hsa-miR-4795-3p, hsa-miR-6873-3p, hsa-miR-6765-5p, hsa-miR-6832-3p, hsa-miR-4710, hsa-miR-619-5p, hsa-miR-204-5p, hsa-miR-3688-3p, hsa-miR-98-5p, hsa-miR-21-5p, hsa-miR-1307-3p, hsa-miR-4452, hsa-miR-4500, hsa-miR-4638-5p, hsa-miR-1279, hsa-miR-4693-5p, hsa-miR-556-5p, hsa-miR-649, hsa-miR-526b-5p, hsa-miR-367-5p, hsa-miR-146a-5p, hsa-miR-5001-5p,
hsa-miR-4451, hsa-miR-132-3p, hsa-miR-4524b-5p, hsa-miR-302a-3p, hsa-miR-548n, hsa-miR-561-3p, hsa-miR-449b-5p, hsa-miR-3923, hsa-miR-379-5p, hsa-miR-494-3p, hsa-miR-6831-5p, hsa-miR-193b-3p, hsa-miR-759, hsa-miR-1305, hsa-miR-190b-5p, hsa-miR-1294, hsa-miR-1264, hsa-miR-28-5p, hsa-miR-320c, hsa-miR-4731-5p, hsa-miR-3609, hsa-miR-1266-3p, hsa-miR-330-5p, hsa-miR-486-5p, hsa-miR-19b-1-5p,
hsa-miR-3977, hsa-miR-5006-3p, hsa-miR-6794-5p, hsa-miR-4310, hsa-miR-378b, hsa-miR-4691-5p, hsa-miR-4777-3p, hsa-miR-17-5p, hsa-miR-4711-3p, hsa-miR-378a-3p, hsa-miR-5681a, hsa-miR-103a-3p, hsa-miR-4674, hsa-miR-607, hsa-miR-124-3p, hsa-miR-190a-5p, hsa-miR-7154-5p, hsa-miR-182-5p, hsa-miR-4797-5p, hsa-miR-6516-5p, hsa-miR-211-5p, hsa-miR-520b-3p, hsa-miR-378h, hsa-miR-6715b-3p, hsa-miR-219a-1-3p,
hsa-miR-30a-3p, hsa-miR-7152-3p, hsa-miR-93-5p, hsa-miR-6134, hsa-miR-192-5p, hsa-miR-4721, hsa-miR-5003-5p, hsa-miR-30b-5p, hsa-miR-524-5p, hsa-miR-6817-5p, hsa-miR-3680-3p, hsa-miR-122-5p, hsa-miR-509-5p, hsa-miR-1827, hsa-miR-103a-2-5p, hsa-miR-4443, hsa-miR-4655-5p, hsa-miR-629-3p, hsa-miR-6857-5p, hsa-miR-518c-5p, hsa-miR-578, hsa-miR-1277-5p, hsa-miR-130b-3p, hsa-miR-4458, hsa-miR-223-3p,
hsa-miR-1298-5p, hsa-miR-4450, hsa-miR-130a-3p, hsa-miR-302a-5p, hsa-miR-7160-5p, hsa-miR-5193, hsa-let-7c-3p, hsa-miR-221-5p, hsa-miR-4695-3p, hsa-miR-16-5p, hsa-miR-6508-3p, hsa-miR-491-5p, hsa-miR-107, hsa-miR-6889-5p, hsa-miR-363-5p, hsa-miR-665, hsa-miR-29c-3p, hsa-miR-4498, hsa-miR-218-5p, hsa-miR-373-3p, hsa-miR-650, hsa-miR-7152-5p, hsa-miR-6867-3p, hsa-miR-138-5p, hsa-miR-567,
hsa-miR-542-3p, hsa-miR-92a-2-5p, hsa-miR-149-3p, hsa-miR-1183, hsa-miR-211-3p, hsa-miR-6747-3p, hsa-miR-548at-3p, hsa-miR-3927-3p, hsa-miR-6819-3p, hsa-miR-6836-5p, hsa-miR-3612, hsa-miR-4728-5p, hsa-miR-4716-3p, hsa-miR-6513-5p, hsa-miR-3191-5p, hsa-miR-30b-3p, hsa-miR-146b-5p, hsa-miR-6853-5p, hsa-miR-449a, hsa-miR-664a-3p, hsa-miR-6756-5p, hsa-miR-512-5p, hsa-miR-7515, hsa-miR-4257, hsa-miR-767-5p,
hsa-miR-4528, hsa-miR-29a-3p, hsa-miR-4642, hsa-miR-6851-5p, hsa-miR-4726-3p, hsa-miR-6840-3p, hsa-miR-548ay-3p, hsa-miR-100-5p, hsa-miR-6768-5p, hsa-miR-490-5p, hsa-miR-5196-5p, hsa-miR-30e-3p, hsa-miR-1179, hsa-miR-4437, hsa-miR-3652, hsa-miR-633, hsa-let-7b-5p, hsa-miR-520d-5p, hsa-miR-506-5p, hsa-miR-515-5p, hsa-miR-34b-3p, hsa-miR-5580-3p, hsa-miR-548x-3p, hsa-miR-215-5p, hsa-miR-625-5p,
hsa-miR-6792-3p, hsa-miR-519c-3p, hsa-miR-653-5p, hsa-miR-6817-3p, hsa-miR-4438, hsa-miR-133b, hsa-miR-6745, hsa-miR-323a-3p, hsa-miR-196a-5p, hsa-miR-532-3p, hsa-miR-3929, hsa-miR-3074-5p, hsa-miR-6512-3p, hsa-miR-519d-5p, hsa-miR-615-3p, hsa-miR-548aq-3p, hsa-miR-539-5p, hsa-miR-6880-5p, hsa-miR-6890-3p, hsa-miR-152-3p, hsa-miR-5009-3p, hsa-miR-6734-3p, hsa-miR-7158-3p, hsa-miR-6822-5p, hsa-miR-648,
hsa-miR-365b-3p, hsa-miR-3666, hsa-miR-4649-3p, hsa-miR-26a-5p, hsa-miR-1915-3p, hsa-miR-6883-5p, hsa-miR-378c, hsa-miR-22-3p, hsa-miR-454-3p, hsa-miR-548c-3p, hsa-miR-6722-3p, hsa-miR-548f-5p, hsa-miR-29b-1-5p, hsa-miR-3154, hsa-miR-125a-5p, hsa-miR-382-3p, hsa-miR-3689c, hsa-miR-3163, hsa-miR-5011-5p, hsa-miR-302f, hsa-miR-4418, hsa-miR-708-5p, hsa-miR-146b-3p, hsa-miR-26b-5p, hsa-miR-1236-5p,
hsa-miR-10a-3p, hsa-miR-320a-3p, hsa-miR-766-5p, hsa-miR-4328, hsa-miR-149-5p, hsa-miR-224-5p, hsa-miR-30a-5p, hsa-miR-299-3p, hsa-miR-6849-3p, hsa-miR-20a-3p, hsa-miR-5680, hsa-miR-625-3p, hsa-miR-3197, hsa-miR-3153, hsa-miR-1910-3p, hsa-miR-548aj-3p, hsa-miR-326, hsa-miR-380-3p, hsa-miR-1321, hsa-miR-4793-5p, hsa-miR-324-3p, hsa-miR-6132, hsa-miR-5008-5p, hsa-miR-548aw, hsa-miR-762,
hsa-miR-451a, hsa-miR-6504-3p, hsa-miR-24-3p, hsa-miR-638, hsa-miR-410-3p, hsa-miR-6727-3p, hsa-miR-6791-5p, hsa-miR-4302, hsa-miR-8064, hsa-miR-302e, hsa-miR-3681-3p, hsa-miR-8060, hsa-miR-520a-5p, hsa-miR-4662a-3p, hsa-miR-297, hsa-miR-548j-3p, hsa-miR-4739, hsa-miR-4687-5p, hsa-miR-31-3p, hsa-miR-519a-3p, hsa-miR-4478, hsa-miR-2467-3p, hsa-miR-4685-3p, hsa-miR-6779-5p, hsa-miR-378e,
hsa-miR-6866-3p, hsa-miR-1-3p, hsa-miR-6739-5p, hsa-miR-140-5p, hsa-miR-362-3p, hsa-miR-208b-5p, hsa-miR-6741-3p, hsa-miR-654-3p, hsa-miR-3129-5p, hsa-miR-6859-5p, hsa-miR-27a-3p, hsa-miR-6875-5p, hsa-miR-4273, hsa-miR-670-3p, hsa-miR-411-3p, hsa-miR-4775, hsa-miR-1273h-5p, hsa-miR-5000-3p, hsa-miR-7977, hsa-miR-126-3p, hsa-miR-4537, hsa-miR-623, hsa-miR-126-5p, hsa-miR-574-3p, hsa-miR-637,
hsa-miR-1291, hsa-miR-329-3p, hsa-miR-6825-5p, hsa-miR-6775-3p, hsa-miR-5701, hsa-miR-6764-5p, hsa-miR-6514-3p, hsa-miR-7-2-3p, hsa-miR-660-3p, hsa-miR-509-3-5p, hsa-let-7a-5p, hsa-miR-142-3p, hsa-miR-379-3p, hsa-miR-6785-5p, hsa-miR-3180-5p, hsa-miR-450a-1-3p, hsa-miR-519e-5p, hsa-miR-3671, hsa-miR-4436a, hsa-miR-203a-3p, hsa-miR-520d-3p, hsa-miR-4275, hsa-miR-4722-3p, hsa-miR-4524a-5p, hsa-miR-4295,
hsa-miR-520c-3p, hsa-miR-301b-3p, hsa-miR-548az-5p, hsa-miR-129-5p, hsa-miR-4713-5p, hsa-miR-519b-3p, hsa-miR-136-5p, hsa-miR-18b-5p, hsa-miR-8084, hsa-miR-6867-5p, hsa-miR-9500, hsa-miR-6832-5p, hsa-miR-590-5p, hsa-miR-4761-3p, hsa-miR-3121-3p, hsa-miR-5001-3p, hsa-miR-144-3p, hsa-miR-6499-3p, hsa-miR-4769-3p, hsa-miR-199b-3p, hsa-miR-630, hsa-miR-185-3p, hsa-miR-675-3p, hsa-miR-4738-3p, hsa-miR-7159-5p,
hsa-miR-6885-3p, hsa-miR-7110-3p, hsa-miR-148b-3p, hsa-miR-196b-5p, hsa-miR-377-5p, hsa-miR-4735-5p, hsa-miR-548x-5p, hsa-miR-3667-3p, hsa-miR-4715-5p, hsa-miR-5002-3p, hsa-miR-1184, hsa-miR-4640-5p, hsa-miR-6892-3p, hsa-miR-409-3p, hsa-miR-7976, hsa-miR-6856-5p, hsa-miR-4747-5p, hsa-miR-5590-5p, hsa-miR-6882-3p, hsa-miR-6780a-5p, hsa-miR-302c-3p, hsa-miR-450b-5p, hsa-miR-6821-5p, hsa-miR-520a-3p, hsa-miR-33b-5p,
hsa-miR-5584-5p, hsa-miR-198, hsa-miR-6799-5p, hsa-miR-143-3p, hsa-miR-4480, hsa-miR-497-3p, hsa-miR-29b-3p, hsa-miR-155-5p, hsa-miR-340-5p, hsa-miR-181a-5p, hsa-miR-6873-5p, hsa-miR-302b-3p, hsa-miR-6790-3p, hsa-miR-125a-3p, hsa-miR-6086, hsa-miR-6506-5p, hsa-miR-6733-3p, hsa-miR-374b-5p, hsa-miR-6501-3p, hsa-miR-744-5p, hsa-miR-6821-3p, hsa-miR-4292, hsa-miR-214-3p, hsa-miR-10b-5p, hsa-miR-335-5p,
hsa-miR-130b-5p, hsa-miR-577, hsa-miR-145-5p, hsa-miR-4755-5p, hsa-miR-3065-5p, hsa-miR-5093, hsa-miR-105-5p, hsa-miR-3202, hsa-let-7d-5p, hsa-miR-5089-5p, hsa-miR-335-3p, hsa-miR-7156-5p, hsa-miR-3665, hsa-miR-6877-3p, hsa-miR-6764-3p, hsa-miR-4659a-5p, hsa-miR-4287, hsa-miR-223-5p, hsa-miR-4517, hsa-miR-135a-3p, hsa-miR-8485, hsa-miR-576-5p, hsa-miR-485-5p, hsa-miR-1304-3p, hsa-miR-769-5p,
hsa-miR-4307, hsa-miR-4448, hsa-miR-483-3p, hsa-miR-6809-3p, hsa-miR-6511a-5p, hsa-miR-4753-3p, hsa-miR-6884-5p, hsa-miR-657, hsa-miR-6730-5p, hsa-let-7i-5p, hsa-miR-92a-3p, hsa-miR-520e-3p, hsa-miR-20a-5p, hsa-miR-5589-5p, hsa-miR-203b-3p, hsa-miR-378f, hsa-miR-1252-3p, hsa-miR-501-5p, hsa-miR-188-5p, hsa-miR-4308, hsa-miR-3689d, hsa-miR-3619-3p, hsa-miR-184, hsa-miR-4726-5p, hsa-miR-23b-3p,
hsa-miR-5688, hsa-miR-624-5p, hsa-miR-125b-5p, hsa-miR-6758-5p, hsa-miR-192-3p, hsa-miR-548ah-3p, hsa-miR-19a-3p, hsa-miR-4659b-5p, hsa-miR-8065, hsa-miR-7157-5p, hsa-miR-581, hsa-miR-5695, hsa-miR-1277-3p, hsa-miR-6788-5p, hsa-miR-4776-3p, hsa-miR-3158-5p, hsa-miR-7151-3p, hsa-miR-369-5p, hsa-miR-495-3p, hsa-miR-27b-3p, hsa-miR-6739-3p, hsa-let-7e-5p, hsa-miR-199a-5p, hsa-miR-214-5p, hsa-let-7g-3p,
hsa-miR-4756-5p, hsa-miR-6720-5p, hsa-miR-6847-3p, hsa-miR-6728-3p, hsa-miR-548am-3p, hsa-miR-548aj-5p, hsa-miR-6766-5p, hsa-miR-6733-5p, hsa-miR-488-3p, hsa-miR-3529-3p, hsa-miR-196b-3p, hsa-miR-6088, hsa-miR-185-5p, hsa-miR-4533, hsa-miR-487b-3p, hsa-miR-874-3p, hsa-miR-3941, hsa-miR-7855-5p, hsa-miR-301a-3p, hsa-miR-4678, hsa-miR-9-5p, hsa-miR-6811-3p, hsa-miR-3135b, hsa-miR-6074, hsa-miR-7847-3p,
hsa-miR-452-5p, hsa-miR-500a-5p, hsa-miR-1468-3p, hsa-miR-4441, hsa-miR-3125, hsa-miR-202-3p, hsa-miR-23a-3p, hsa-miR-6828-5p, hsa-miR-1229-3p, hsa-miR-3913-5p, hsa-miR-2116-3p, hsa-miR-128-3p, hsa-miR-34c-5p, hsa-miR-431-5p, hsa-miR-3916, hsa-miR-99a-5p, hsa-miR-590-3p, hsa-miR-520h, hsa-miR-1205, hsa-miR-222-5p, hsa-miR-6771-3p, hsa-miR-421, hsa-let-7f-5p, hsa-miR-331-5p, hsa-miR-1909-3p,
hsa-miR-7845-5p, hsa-miR-548g-5p
